DSIF complex
Candida albicans SC5314, Gene Ontology annotations

A heterodimeric protein complex formed of Spt4 and Spt5 proteins which is expressed in eukaryotes from yeast to man. DSIF is an inhibitory elongation factor that promotes RNA polymerase II transcriptional pausing, but can also stimulate transcriptional elongation under certain conditions, and may play a role in RNA processing via its physical association with mRNA capping enzymes.

Identifier: GO:0032044
Synonyms: 5,6-Dichloro-1-beta-D-ribofuranosylbenzimidazole sensitivity inducing factor complex; DRB sensitivity inducing factor complex; Spt4-Spt5 complex; Spt5-Spt4 complex
Parent terms: is a transcription elongation factor complex
Aspect: cellular component
Evidence codes: IBA biological aspect of ancestor

Genes annotated directly (2):
- SPT4: part of, IBA
- SPT5 (transcription elongation factor): part of, IBA
